# mesoderm morphogenesis

Organism: Drosophila melanogaster
Source: Gene Ontology annotations
Aspect: biological process
Evidence codes: IBA biological aspect of ancestor; IMP mutant phenotype

The process in which the anatomical structures of the mesoderm are generated and organized.

Genes annotated directly (3):
- miple1 (midkine and pleiotrophin 1): involved in, IMP PMID:17728343; IBA
- miple2 (midkine and pleiotrophin 2): involved in, IBA
- wg (wingless): involved in, IMP PMID:16226242

Further genes annotated to more specific terms (26):
- htl (heartless)
- pan (pangolin)
- srp (serpent)
- mam (mastermind)
- sage (salivary gland-expressed bHLH)
- abd-A (abdominal A)
- pbl (pebble)
- gol (goliath)
- twi (twist)
- jeb (jelly belly)
- sli (slit)
- sfl (sulfateless)
- pyr (pyramus)
- sgl (sugarless)
- wol (wollknaeuel)
- bap (bagpipe)
- nst (nesthocker)
- bin (biniou)
- ths (thisbe)
- stumps (stumps)
- fog (folded gastrulation)
- slp1 (sloppy paired 1)
- byn (brachyenteron)
- mthl1 (methuselah-like 1)
- Ubx (Ultrabithorax)
- Ras85D (Ras oncogene at 85D)

Identifier: GO:0048332
Parent terms: is a tissue morphogenesis; part of mesoderm development
Child terms with annotated genes: mesoderm formation (26)
